Organism: Homo sapiens
Source: Enrichr library Jensen DISEASES
Set type: genes associated with a disease
Resource: http://diseases.jensenlab.org/

Genes (9):
OR2H2, MARCHF6, TPI1, CD40LG, LCT, 18S, TJAP1, CD79A, SOHLH2

Gene list: Giardiasis
